# MHHES1

Organism: Homo sapiens
Source: Harmonizome dataset CCLE Cell Line Gene Mutation Profiles
Set type: cell line
Association: gene-cell line associations by mutation of gene in cell line
Measurement: gene mutation by hybrid capture sequencing

Genes (98):
- AAK1 (AP2 associated kinase 1)
- ABI1 (abl interactor 1)
- ADAM17 (ADAM metallopeptidase domain 17)
- ADAM28 (ADAM metallopeptidase domain 28)
- ADGRB3 (adhesion G protein-coupled receptor B3)
- AKAP12 (A-kinase anchoring protein 12)
- AKAP9 (A-kinase anchoring protein 9)
- ALPK2 (alpha kinase 2)
- ARHGEF7 (Rho guanine nucleotide exchange factor 7)
- BCR (BCR activator of RhoGEF and GTPase)
- BRD2 (bromodomain containing 2)
- CACNB2 (calcium voltage-gated channel auxiliary subunit beta 2)
- CAMK2A (calcium/calmodulin dependent protein kinase II alpha)
- CEP43 (centrosomal protein 43)
- CHD1 (chromodomain helicase DNA binding protein 1)
- CLTCL1 (clathrin heavy chain like 1)
- CNTN6 (contactin 6)
- COQ8A (coenzyme Q8A)
- CREB3L2 (cAMP responsive element binding protein 3 like 2)
- CXCL12 (C-X-C motif chemokine ligand 12)
- DST (dystonin)
- DYRK1A (dual specificity tyrosine phosphorylation regulated kinase 1A)
- EPHA6 (EPH receptor A6)
- EXT1 (exostosin glycosyltransferase 1)
- FANCC (FA complementation group C)
- FANCG (FA complementation group G)
- FBN2 (fibrillin 2)
- FGFR3 (fibroblast growth factor receptor 3)
- FLI1 (Fli-1 proto-oncogene, ETS transcription factor)
- FLT3 (fms related receptor tyrosine kinase 3)
- FMN2 (formin 2)
- GRIA3 (glutamate ionotropic receptor AMPA type subunit 3)
- GSK3B (glycogen synthase kinase 3 beta)
- GUCY2C (guanylate cyclase 2C)
- HIP1 (huntingtin interacting protein 1)
- HNF1A (HNF1 homeobox A)
- HSP90B1 (heat shock protein 90 beta family member 1)
- IGF1R (insulin like growth factor 1 receptor)
- ILK (integrin linked kinase)
- INHBA (inhibin subunit beta A)
- ITGA7 (integrin subunit alpha 7)
- ITPR2 (inositol 1,4,5-trisphosphate receptor type 2)
- KCNH2 (potassium voltage-gated channel subfamily H member 2)
- KLK3 (kallikrein related peptidase 3)
- KLK7 (kallikrein related peptidase 7)
- LRP1B (LDL receptor related protein 1B)
- MAML3 (mastermind like transcriptional coactivator 3)
- MAP2K6 (mitogen-activated protein kinase kinase 6)
- MAP3K1 (mitogen-activated protein kinase kinase kinase 1)
- MAP3K13 (mitogen-activated protein kinase kinase kinase 13)
- MAP3K14 (mitogen-activated protein kinase kinase kinase 14)
- MAPK14 (mitogen-activated protein kinase 14)
- MAPKAPK2 (MAPK activated protein kinase 2)
- MAPKAPK3 (MAPK activated protein kinase 3)
- MLH1 (mutL homolog 1)
- MLKL (mixed lineage kinase domain like pseudokinase)
- MLLT3 (MLLT3 super elongation complex subunit)
- MLLT6 (MLLT6, PHD finger containing)
- MSH3 (mutS homolog 3)
- MYH11 (myosin heavy chain 11)
- NCAM1 (neural cell adhesion molecule 1)
- NCOA2 (nuclear receptor coactivator 2)
- NCOA3 (nuclear receptor coactivator 3)
- NF1 (neurofibromin 1)
- NPR1 (natriuretic peptide receptor 1)
- NR1H2 (nuclear receptor subfamily 1 group H member 2)
- NUP153 (nucleoporin 153)
- PAX3 (paired box 3)
- PDE4DIP (phosphodiesterase 4D interacting protein)
- PDK1 (pyruvate dehydrogenase kinase 1)
- PGR (progesterone receptor)
- PIK3C2A (phosphatidylinositol-4-phosphate 3-kinase catalytic subunit type 2 alpha)
- PIK3C2G (phosphatidylinositol-4-phosphate 3-kinase catalytic subunit type 2 gamma)
- PIK3R1 (phosphoinositide-3-kinase regulatory subunit 1)
- PPP3R1 (protein phosphatase 3 regulatory subunit B, alpha)
- PRKDC (protein kinase, DNA-activated, catalytic subunit)
- PSKH2 (protein serine kinase H2)
- RAD21 (RAD21 cohesin complex component)
- RAPGEF2 (Rap guanine nucleotide exchange factor 2)
- RASA1 (RAS p21 protein activator 1)
- SLC6A8 (solute carrier family 6 member 8)
- SMURF1 (SMAD specific E3 ubiquitin protein ligase 1)
- SORL1 (sortilin related receptor 1)
- STK31 (serine/threonine kinase 31)
- TAF1L (TATA-box binding protein associated factor 1 like)
- TCF21 (transcription factor 21)
- THRSP (thyroid hormone responsive)
- TMEM123 (transmembrane protein 123)
- TP53 (tumor protein p53)
- TP63 (tumor protein p63)
- TRPS1 (transcriptional repressor GATA binding 1)
- TRRAP (transformation/transcription domain associated protein)
- TSHR (thyroid stimulating hormone receptor)
- TTBK1 (tau tubulin kinase 1)
- TTN (titin)
- VAV1 (vav guanine nucleotide exchange factor 1)
- VEGFC (vascular endothelial growth factor C)
- ZNF423 (zinc finger protein 423)
